Organism: Mus musculus
Source: miEAA, NPInter mature

microRNAs (2):
mmu-miR-342-3p, mmu-miR-488-3p

microRNA set: NONMMUG033739
